# KLF14 human tf ARCHS4 coexpression

Organism: Homo sapiens
Source: Enrichr library ARCHS4 TFs Coexp
Set type: genes whose expression correlates most with the named gene across public RNA-seq samples
Resource: http://amp.pharm.mssm.edu/archs4

Genes (299):
TUBB6, CEACAMP10, TBC1D4, PTGES3P1, POLR2MP1, PFN4, UBE2T, DNLZ, KTN1, FOXD4L1, GTF2IRD2P1, CLPTM1L, TAF4, MAST2, AKT1S1, PLPP3, SENP3, RP11-271C24.3, DDX55, SHC1, BTBD6P1, OSR2, GNG12, CBX3P1, PLBD1,
LDHAL6EP, SMIM2, SNRPEP6, AGO4, ANKRD19P, TGFA, MRPL12, RPS15P9, MYO1C, H2AB3, SNX12, FGF5, MXRA5Y, NID1, NR1D2, CD151, RND1, RP11-1348G14.1, TAF13, SAPCD1, SAMD4B, PLD2, TNXA, YBX3, ZDHHC8,
PTGR2, DDX55P1, THSD1, CAVIN1, GAPDHP72, HSPA7, RAPGEF3, UBE2Q1, COG4, SLC35A3, TMEM161A, CPA6, SLC2A4RG, SUSD2, COPZ2, LSM8, SNX8, PPP1R14B, URM1, NAXE, AC004461.4, ARMC10, RPP25, CTAG1B, CYB561A3,
DVL1, HOXC6, RP11-350J20.9, C18orf63, LY6K, EDC3, NELFB, UTP14A, MBD3, XXBAC-B562F10.11, DELE1, AL365181.1, PASD1, PACSIN3, SERTAD3, RNF224, RP5-1056L3.3, CKAP5, NUP133, NPLOC4, BAG2, SHLD2P1, RP4-614O4.11, ATF7, RP11-730A19.9,
FAM32BP, CDA, CNTLN, MRPS12, ADGRG4, KRT18P29, NKX2-5, SNAP29, HS3ST3A1, PHLDA3, ABCA6, ST6GALNAC4P1, CREBL2, KCNIP4, METTL1, KIF25, CDH24, LRRN1, SCYL3, NPBWR1, ASMT, UBA52, MAGEA4, UBE2M, TNFRSF12A,
LAMC1, TOGARAM2, GPRC5A, RPL7L1P3, RP11-574F21.3, ANKRD20A7P, CDKN2A, OR13I1P, GRHL1, UBE2S, MAMSTR, MRPL41, ABCC9, NFYAP1, RPS3AP24, RP11-56B16.1, TRMT61A, PSMA7, GS1-114I9.3, RP11-192M23.1, RAB34, PTGER1, HOXD11, ADRM1, CHCHD2P2,
THAP7, TTL, BTBD16, ADAMTSL5, KCNG1, SRMS, SPOP, F8A3, SYDE1, KCTD9P2, MROH5, RECQL4, ECI1, RP11-760D2.7, HSP90B3P, SLC6A11, MCAT, TCN1, TCEAL9, PPARG, ZSCAN32, RBM28, PIERCE2, HNRNPCP3, AURKAIP1,
SIK2, RP11-56B16.2, HOXA11, TUBBP1, CTB-167G5.7, CCDC86, FZR1, GPATCH8, VEGFB, KLHL33, ANXA8, RPSAP19, LAMA4, USP9YP3, EVA1B, CDK16, HSP90AA1, MTG2, CNTN6, MLST8, PFN1P4, TYW3, TBC1D3P5, RP11-528A10.1, SH3GL1,
YAP1, ALKBH4, DNAJB1, EGFLAM, PRR7, MRPL43, RRAS, GFOD3P, DNPEP, SCARF2, SLC35G6, SERPINE2, CTAG1A, NEMP2, HMX1, MMS19, ZNF222, ARK2N, NAGLU, ALX4, B4GALT2, ENO1P2, RAI2, NPPC, NT5C3B,
CNPY1, C17orf67, PRRG4, RP11-804M7.1, DCN, KRT8P43, ZBTB8B, USP40, SPMIP3, NME1, RP5-1052I5.2, SHC1P2, CRTAP, FOXD1, SGCG, ZNF26, FCF1P2, PLAGL1, RPS16, FLCN, FBXO17, COL15A1, RP11-481K16.2, CH507-9B2.4, BRD7P2,
XXBAC-BPG111L9.8, NCSTN, YKT6, ZSWIM1, SNX18P3, KRT8P13, GNS, MSH5-SAPCD1, MRPL24, ZNF703, RP11-562I5.1, HSPD1P9, HNRNPA3P14, SLC16A7, IRAK1, SOS1, HOXC10, ADAMTS7P4, C10orf53, MTND4P11, RPUSD1, SRM, NR2C2AP, S100A10, JOSD2,
AC108868.3, HOXC4, FRRS1L, HSPB6, VMAC, RP11-30L15.4, RNF112, ZCCHC24, POU5F2, C7, EXOC7, NIFKP4, GRAMD4P3, CHAF1B, GABPB2, CIT, AC016716.1, HSPA6, ZFTRAF1, HOXC9, AC243734.1, NUCKS1P1, RPL8, RP11-331G2.6
